Oryza sativa Indica Group: curated Gene Ontology annotations (part 2 of 2)
Source: UniProt-GOA
Evidence codes: EXP inferred from experiment; IC inferred by curator; IDA direct assay; IEP expression pattern; IMP mutant phenotype; IPI physical interaction; ISS sequence or structural similarity

plant-type cell wall (cellular component, GO:0009505)
- CDT3: located in, ISS
- CDT1: located in, ISS
- CDT5: located in, ISS

plasma membrane (cellular component, GO:0005886)
- SWEET12: located in, ISS; located in, ISS PMID:21107422
- BAK1 (LRR receptor kinase BAK1): located in, ISS
- OsI_11044 (ABC transporter G family member 5): located in, ISS
- XA21: located in, ISS
- CDT3: located in, ISS
- RGG1 (Guanine nucleotide-binding protein subunit gamma 1): located in, ISS
- OsI_16820: located in, ISS
- SWEET7B: located in, ISS; located in, ISS PMID:21107422
- SWEET2A: located in, ISS; located in, ISS PMID:21107422
- SWEET2B: located in, ISS; located in, ISS PMID:21107422
- RTFL3 (Small polypeptide ROTUNDIFOLIA LIKE 3): located in, ISS
- COLD1: located in, ISS
- SWEET7C: located in, ISS; located in, ISS PMID:21107422
- RGG2 (Guanine nucleotide-binding protein subunit gamma 2): located in, ISS
- OsI_26070: located in, ISS
- RGBB (Guanine nucleotide-binding protein subunit beta): located in, ISS
- SWEET14: located in, ISS; located in, ISS PMID:21107422
- SWEET15: located in, ISS; located in, ISS PMID:21107422
- CDT1: located in, ISS
- SWEET6A: located in, ISS; located in, ISS PMID:21107422
- OsI_09857: located in, ISS
- FAAH: located in, ISS
- CDT5: located in, ISS
- OsI_07012: located in, ISS
- SWEET4: located in, ISS; located in, ISS PMID:21107422
- LRR1: located in, ISS
- GPA1 (Guanine nucleotide-binding protein alpha-1 subunit): located in, ISS
- BG1 (Protein BIG GRAIN 1): located in, ISS
- OsI_28170: located in, ISS
- SWEET6B: located in, ISS; located in, ISS PMID:21107422
- SWEET1B: located in, ISS; located in, ISS PMID:38183427; located in, ISS PMID:21107422
- OsI_33462 (Protein BIG GRAIN 1-like): located in, ISS
- SWEET11: located in, ISS; located in, ISS PMID:20852017; located in, ISS PMID:21107422
- OsI_17065: located in, ISS

plastid (cellular component, GO:0009536)
- ndhK (NAD(P)H-quinone oxidoreductase subunit K, chloroplastic): located in, IC PMID:12520024
- rps16 (Small ribosomal subunit protein bS16c): located in, IC PMID:12520024
- rbcL (Ribulose bisphosphate carboxylase large chain): located in, IC PMID:12520024
- rps11 (Small ribosomal subunit protein uS11c): located in, IC PMID:12520024
- atpI (ATP synthase subunit a, chloroplastic): located in, IC PMID:12520024
- psaB (Photosystem I P700 chlorophyll a apoprotein A2): located in, IC PMID:12520024
- rps2: located in, IC PMID:12520024
- accD (Putative acetyl-coenzyme A carboxylase carboxyl transferase subunit beta-like protein): located in, IC PMID:12520024
- ndhA (NAD(P)H-quinone oxidoreductase subunit 1, chloroplastic): located in, IC PMID:12520024
- rps19-A (Small ribosomal subunit protein uS19c): located in, IC PMID:12520024
- rpl23-A (Large ribosomal subunit protein uL23cz/uL23cy): located in, IC PMID:12520024
- rpl32 (Large ribosomal subunit protein bL32c): located in, IC PMID:12520024
- rpl33 (Large ribosomal subunit protein bL33c): located in, IC PMID:12520024
- ycf68-1 (Uncharacterized protein ycf68): located in, IC PMID:12520024
- rps3: located in, IC PMID:12520024
- rpoA (DNA-directed RNA polymerase subunit alpha): located in, IC PMID:12520024
- atpA (ATP synthase subunit alpha, chloroplastic): located in, IC PMID:12520024
- psbD (Photosystem II D2 protein): located in, IC PMID:12520024
- psaA (Photosystem I P700 chlorophyll a apoprotein A1): located in, IC PMID:12520024
- psbE (Cytochrome b559 subunit alpha): located in, IC PMID:12520024
- psaC (Photosystem I iron-sulfur center): located in, IC PMID:12520024
- psaI (Photosystem I reaction center subunit VIII): located in, IC PMID:12520024
- Q6ED64 (15-cis-phytoene synthase): located in, IC PMID:12520024
- rpl22 (Large ribosomal subunit protein uL22c): located in, IC PMID:12520024
- atpH (ATP synthase subunit c, chloroplastic): located in, IC PMID:12520024
- A6N1F2 (Imp biosynthesis protein): located in, IC PMID:12520024
- ycf3 (Photosystem I assembly protein Ycf3): located in, IC PMID:12520024
- psbT (Photosystem II reaction center protein T): located in, IC PMID:12520024
- psbH (Photosystem II reaction center protein H): located in, IC PMID:12520024
- rpoC1 (DNA-directed RNA polymerase subunit beta'): located in, IC PMID:12520024
- petG (Cytochrome b6-f complex subunit 5): located in, IC PMID:12520024
- psbL (Photosystem II reaction center protein L): located in, IC PMID:12520024
- ndhD (NAD(P)H-quinone oxidoreductase chain 4, chloroplastic): located in, IC PMID:12520024
- ycf70 (Uncharacterized protein ycf70): located in, IC PMID:12520024
- rpoB (DNA-directed RNA polymerase subunit beta): located in, IC PMID:12520024
- psaJ (Photosystem I reaction center subunit IX): located in, IC PMID:12520024
- rpl20 (Large ribosomal subunit protein bL20c): located in, IC PMID:12520024
- infA (Translation initiation factor IF-1, chloroplastic): located in, IC PMID:12520024
- cemA (Potassium/proton antiporter CemA): located in, IC PMID:12520024
- psbC (Photosystem II CP43 reaction center protein): located in, IC PMID:12520024
- rps15-A (Small ribosomal subunit protein uS15c): located in, IC PMID:12520024
- ndhH (NAD(P)H-quinone oxidoreductase subunit H, chloroplastic): located in, IC PMID:12520024
- rps8 (Small ribosomal subunit protein uS8c): located in, IC PMID:12520024
- ccsA (Cytochrome c biogenesis protein CcsA): located in, IC PMID:12520024
- ycf4 (Photosystem I assembly protein Ycf4): located in, IC PMID:12520024
- petB (Cytochrome b6): located in, IC PMID:12520024
- rps4: located in, IC PMID:12520024
- ndhG (NAD(P)H-quinone oxidoreductase subunit 6, chloroplastic): located in, IC PMID:12520024
- psbF (Cytochrome b559 subunit beta): located in, IC PMID:12520024
- ndhI (NAD(P)H-quinone oxidoreductase subunit I, chloroplastic): located in, IC PMID:12520024
- OsI_020954 (Profilin LP04): located in, IC PMID:12520024
- rps18 (Small ribosomal subunit protein bS18c): located in, IC PMID:12520024
- psbB (Photosystem II CP47 reaction center protein): located in, IC PMID:12520024
- rpoC2 (DNA-directed RNA polymerase subunit beta''): located in, IC PMID:12520024
- matK (Maturase K): located in, IC PMID:12520024
- ndhJ (NAD(P)H-quinone oxidoreductase subunit J, chloroplastic): located in, IC PMID:12520024
- rpl2-A (Large ribosomal subunit protein uL2cz/uL2cy): located in, IC PMID:12520024
- psbZ (Photosystem II reaction center protein Z): located in, IC PMID:12520024
- psbA (Photosystem II protein D1): located in, IC PMID:12520024
- clpP (ATP-dependent Clp protease proteolytic subunit): located in, IC PMID:12520024
- rps14 (Small ribosomal subunit protein uS14c): located in, IC PMID:12520024
- psbN (Protein PsbN): located in, IC PMID:12520024
- psbM (Photosystem II reaction center protein M): located in, IC PMID:12520024
- petL (Cytochrome b6-f complex subunit 6): located in, IC PMID:12520024
- ndhC (NAD(P)H-quinone oxidoreductase subunit 3, chloroplastic): located in, IC PMID:12520024
- atpB (ATP synthase subunit beta, chloroplastic): located in, IC PMID:12520024
- ndhF (NAD(P)H-quinone oxidoreductase subunit 5, chloroplastic): located in, IC PMID:12520024
- rps7-A (Small ribosomal subunit protein uS7cz/uS7cy): located in, IC PMID:12520024
- atpE (ATP synthase epsilon chain, chloroplastic): located in, IC PMID:12520024
- rpl16: located in, IC PMID:12520024
- ycf73-A (Uncharacterized protein ycf73): located in, IC PMID:12520024
- petA (Cytochrome f): located in, IC PMID:12520024
- ycf76-A (Uncharacterized protein ycf76): located in, IC PMID:12520024
- atpF (ATP synthase subunit b, chloroplastic): located in, IC PMID:12520024
- psbJ (Photosystem II reaction center protein J): located in, IC PMID:12520024
- psbK (Photosystem II reaction center protein K): located in, IC PMID:12520024
- ycf72-1 (Uncharacterized protein ycf72): located in, IC PMID:12520024
- petD (Cytochrome b6-f complex subunit 4): located in, IC PMID:12520024
- OsI_025465 (Oxygen-evolving enhancer protein 3, chloroplastic): located in, IC PMID:12520024
- rps12-A (Small ribosomal subunit protein uS12cz/uS12cy): located in, IC PMID:12520024
- psbI (Photosystem II reaction center protein I): located in, IC PMID:12520024
- ndhE (NAD(P)H-quinone oxidoreductase subunit 4L, chloroplastic): located in, IC PMID:12520024
- rpl36 (Large ribosomal subunit protein bL36c): located in, IC PMID:12520024
- petN (Cytochrome b6-f complex subunit 8): located in, IC PMID:12520024
- rpl14 (Large ribosomal subunit protein uL14c): located in, IC PMID:12520024

plastid membrane (cellular component, GO:0042170)
- PDS1: located in, IDA PMID:26147209

proteasome core complex, alpha-subunit complex (cellular component, GO:0019773)
- OsI_029135 (Proteasome subunit alpha type-7-A): part of, ISS
- OsI_021067 (Proteasome subunit alpha type-4-2): part of, ISS
- OsI_021120 (Proteasome subunit alpha type-4-1): part of, ISS
- PAD1 (Proteasome subunit alpha type-7-B): part of, ISS
- PAB1 (Proteasome subunit alpha type-2): part of, ISS

protein storage vacuole (cellular component, GO:0000326)
- OsI_16797: located in, ISS

senescence-associated vacuole (cellular component, GO:0010282)
- OsI_14861 (Senescence-specific cysteine protease SAG39): located in, ISS

transcription regulator complex (cellular component, GO:0005667)
- AP2-5: part of, IDA PMID:22408071

vacuolar membrane (cellular component, GO:0005774)
- ATG8B (Autophagy-related protein 8B): located in, ISS
- ATG8C (Autophagy-related protein 8C): located in, ISS
- ATG8A: located in, ISS

vacuole (cellular component, GO:0005773)
- OsI_14861: located in, ISS

5-carbamoylmethyl uridine residue modification (biological process, GO:0080178)
- OsI_35919: involved in, ISS

DNA damage response (biological process, GO:0006974)
- NBS1: involved in, ISS

L-arginine catabolic process (biological process, GO:0006527)
- B0616E02-H0507E05.7: involved in, IDA PMID:20631318

Mo-molybdopterin cofactor biosynthetic process (biological process, GO:0006777)
- OsI_07667: involved in, ISS
- MOCS2: involved in, ISS

actin filament capping (biological process, GO:0051693)
- VLN4: involved in, ISS
- VLN1: involved in, ISS

actin filament organization (biological process, GO:0007015)
- VLN4: involved in, ISS
- VLN1: involved in, ISS

actin filament severing (biological process, GO:0051014)
- VLN4: involved in, ISS
- VLN1: involved in, ISS

anther wall tapetum development (biological process, GO:0048658)
- RTS (Anther-specific protein RTS): involved in, IMP PMID:16897470; involved in, IEP PMID:16897470

anther wall tapetum formation (biological process, GO:0048656)
- RTS: involved in, IEP PMID:16897470

anthocyanin-containing compound biosynthetic process (biological process, GO:0009718)
- UGT88C3: involved in, ISS

attachment of mitotic spindle microtubules to kinetochore (biological process, GO:0051315)
- OsI_26011: involved in, ISS

auxin biosynthetic process (biological process, GO:0009851)
- GH3.8: involved in, IDA PMID:18192436

auxin transport (biological process, GO:0060918)
- BG1: involved in, ISS
- OsI_33462: involved in, ISS

auxin-activated signaling pathway (biological process, GO:0009734)
- OsI_15707: involved in, ISS
- TIR1: involved in, ISS

carotene biosynthetic process (biological process, GO:0016120)
- PDS1: involved in, IDA PMID:26147209; involved in, IDA PMID:29176862

cell differentiation (biological process, GO:0030154)
- APO1 (Protein ABERRANT PANICLE ORGANIZATION 1): involved in, IMP PMID:21119645

cell redox homeostasis (biological process, GO:0045454)
- OsI_09857: involved in, ISS

cellular detoxification (biological process, GO:1990748)
- CDT3: involved in, ISS
- CDT1: involved in, ISS
- CDT5: involved in, ISS

cellular response to anoxia (biological process, GO:0071454)
- BADH2: involved in, ISS

cellular response to calcium ion starvation (biological process, GO:0072732)
- NSHB1: involved in, IEP PMID:29044557
- NSHB4: involved in, IEP PMID:29044557
- NSHB3: involved in, IEP PMID:29044557
- NSHB2: involved in, IEP PMID:29044557

cellular response to ionizing radiation (biological process, GO:0071479)
- NBS1: involved in, ISS

cellular response to potassium ion starvation (biological process, GO:0051365)
- NSHB1: involved in, IEP PMID:29044557
- NSHB2: involved in, IEP PMID:29044557; acts upstream of or within positive effect, IMP PMID:29044557

cellulose biosynthetic process (biological process, GO:0030244)
- CESA9 (Cellulose synthase A catalytic subunit 9 [UDP-forming]): involved in, IMP PMID:12970476
- CESA4 (Cellulose synthase A catalytic subunit 4 [UDP-forming]): involved in, IMP PMID:12970476

copper ion transport (biological process, GO:0006825)
- SWEET11: involved in, ISS PMID:20852017

defense response (biological process, GO:0006952)
- WRKY71: involved in, IMP PMID:16919842

defense response to bacterium (biological process, GO:0042742)
- SWEET11: involved in, IMP PMID:16648463

defense response to virus (biological process, GO:0051607)
- eIF4E: involved in, ISS

detoxification of aluminum ion (biological process, GO:0140982)
- CDT3: involved in, ISS

detoxification of cadmium ion (biological process, GO:0071585)
- CDT3: involved in, ISS; NOT involved in, ISS
- CDT1: involved in, ISS
- CDT5: involved in, ISS

detoxification of copper ion (biological process, GO:0010273)
- CDT3: involved in, ISS
- CDT1: involved in, ISS
- CDT5: involved in, ISS

double-strand break repair via homologous recombination (biological process, GO:0000724)
- NBS1: involved in, ISS

embryo development ending in seed dormancy (biological process, GO:0009793)
- GCD1: involved in, ISS

endosperm development (biological process, GO:0009960)
- GCD1: involved in, ISS

gametophyte development (biological process, GO:0048229)
- GCD1: involved in, ISS

gibberellin metabolic process (biological process, GO:0009685)
- WRKY71: involved in, IEP PMID:15047897

glycerolipid biosynthetic process (biological process, GO:0045017)
- OsMGD: involved in, ISS PMID:15088147

gravitropism (biological process, GO:0009630)
- BG1: involved in, ISS

inflorescence development (biological process, GO:0010229)
- HD6: involved in, IMP PMID:11416158
- Hd3a: involved in, IMP PMID:12407188; involved in, IMP PMID:12582636

intracellular auxin homeostasis (biological process, GO:0140964)
- GH3.8: involved in, IDA PMID:18192436

intracellular nitric oxide homeostasis (biological process, GO:0033484)
- OsI_09857: involved in, ISS

lateral root formation (biological process, GO:0010311)
- OsI_04073: involved in, ISS
- WOX11: involved in, ISS

long-day photoperiodism (biological process, GO:0048571)
- Hd1: involved in, IEP PMID:11148291

mRNA transcription (biological process, GO:0009299)
- OsI_05696: involved in, ISS
- OsI_24078: involved in, ISS
- OsI_16643: involved in, ISS
- OsI_10694: involved in, ISS
- OsI_19565: involved in, ISS
- OsI_05993: involved in, ISS
- OsI_09389: involved in, ISS
- OsI_20303: involved in, ISS

maintenance of meristem identity (biological process, GO:0010074)
- APO1: involved in, IMP PMID:21119645

meiotic drive (biological process, GO:0110134)
- DUYAO: involved in, IMP PMID:37499659
- JIEYAO: involved in, IMP PMID:37499659

metal ion transport (biological process, GO:0030001)
- CDT3: NOT involved in, ISS
- CDT1: NOT involved in, ISS

mitotic recombination (biological process, GO:0006312)
- NBS1: involved in, ISS

negative regulation of DNA-templated transcription (biological process, GO:0045892)
- OsI_04073: involved in, IDA PMID:21854687
- WRKY28: involved in, ISS

negative regulation of gibberellic acid mediated signaling pathway (biological process, GO:0009938)
- WRKY71: involved in, IDA PMID:15047897

negative regulation of response to salt stress (biological process, GO:1901001)
- OsI_28170: involved in, ISS

nonphotochemical quenching (biological process, GO:0010196)
- PSBS1 (Photosystem II 22 kDa protein 1, chloroplastic): involved in, IMP PMID:21804028

nucleus localization (biological process, GO:0051647)
- GCD1: involved in, ISS

phloem or xylem histogenesis (biological process, GO:0010087)
- APO1: involved in, IMP PMID:20151298

photoperiodism (biological process, GO:0009648)
- HD6: involved in, IMP PMID:11416158

photorespiration (biological process, GO:0009853)
- GLO4: involved in, ISS
- GLO2: involved in, ISS
- GLO5: involved in, ISS
- GLO3: involved in, ISS
- GLO1: involved in, ISS

plant-type cell wall loosening (biological process, GO:0009828)
- EXPA4 (Expansin-A4): involved in, IDA PMID:12782731; involved in, ISS

plant-type cell wall organization or biogenesis (biological process, GO:0071669)
- EXPA4: involved in, IDA PMID:12782731

plant-type secondary cell wall biogenesis (biological process, GO:0009834)
- CESA9: involved in, IMP PMID:12970476
- CESA4: involved in, IMP PMID:12970476

pollen development (biological process, GO:0009555)
- RTS: involved in, IMP PMID:16897470
- GH3.8: involved in, IMP PMID:22016342
- GCD1: involved in, ISS

pollen germination (biological process, GO:0009846)
- GCD1: involved in, ISS

positive regulation of DNA-templated transcription (biological process, GO:0045893)
- MYBS1: involved in, ISS
- MYBS2: involved in, ISS
- IRO2: involved in, ISS

positive regulation of GTPase activity (biological process, GO:0043547)
- OsI_07012: involved in, ISS

positive regulation of auxin mediated signaling pathway (biological process, GO:0010929)
- BG1: involved in, ISS
- OsI_33462: involved in, ISS

positive regulation of defense response (biological process, GO:0031349)
- XA21: involved in, IMP PMID:20118235

positive regulation of defense response to bacterium (biological process, GO:1900426)
- XA21: involved in, IDA PMID:19825552; involved in, IMP PMID:11927577; involved in, IMP PMID:20118235

positive regulation of response to salt stress (biological process, GO:1901002)
- OsI_11044: involved in, ISS
- OsI_07012: involved in, ISS

positive regulation of response to water deprivation (biological process, GO:1902584)
- LEA19 (Late embryogenesis abundant protein 19): involved in, IMP PMID:17426956

positive regulation of short-day photoperiodism, flowering (biological process, GO:0048576)
- EHD1: involved in, IMP PMID:15078816

post-embryonic plant morphogenesis (biological process, GO:0090698)
- OsI_05696: involved in, ISS
- OsI_24078: involved in, ISS
- OsI_16643: involved in, ISS
- OsI_10694: involved in, ISS
- OsI_19565: involved in, ISS
- OsI_05993: involved in, ISS
- OsI_09389: involved in, ISS
- OsI_20303: involved in, ISS

potassium ion homeostasis (biological process, GO:0055075)
- OsI_11044: involved in, ISS

programmed cell death involved in cell development (biological process, GO:0010623)
- OsI_14861: involved in, ISS

protein autophosphorylation (biological process, GO:0046777)
- XA21: involved in, IDA PMID:11927577; involved in, IDA PMID:16460508; involved in, IDA PMID:20118235

protein homotetramerization (biological process, GO:0051289)
- PDS1: involved in, IDA PMID:26147209; involved in, IDA PMID:28669634

protein homotrimerization (biological process, GO:0070207)
- OsI_13867: involved in, IPI with UniProtKB:B8AL97 PMID:27064905

protein maturation (biological process, GO:0051604)
- UREF (Urease accessory protein F): involved in, IDA PMID:20631318
- URED (Urease accessory protein D): involved in, IDA PMID:20631318
- UREG (Urease accessory protein G): involved in, IDA PMID:20631318

protein processing (biological process, GO:0016485)
- OsI_23765: involved in, IMP PMID:20097911

protein storage vacuole organization (biological process, GO:1990019)
- OsI_16797: involved in, ISS

protein ubiquitination (biological process, GO:0016567)
- GW2: involved in, IDA PMID:17417637

reciprocal meiotic recombination (biological process, GO:0007131)
- NBS1: involved in, ISS

regulation of DNA-templated transcription (biological process, GO:0006355)
- NAC20: involved in, IDA PMID:27872632
- NAC26: involved in, IDA PMID:27872632
- NAC23: involved in, IDA PMID:27872632
- WRKY71: involved in, IDA PMID:15047897
- IRO2: involved in, ISS

regulation of antifungal innate immune response (biological process, GO:1905034)
- WRKY28: involved in, ISS

regulation of cell size (biological process, GO:0008361)
- FCA: involved in, IMP PMID:17597396

regulation of defense response (biological process, GO:0031347)
- WRKY71: involved in, IMP PMID:16919842

regulation of defense response to bacterium (biological process, GO:1900424)
- GH3.8: involved in, IMP PMID:18192436

regulation of defense response to fungus (biological process, GO:1900150)
- PI21 (Protein PYRICULARIA ORYZAE RESISTANCE 21): involved in, IMP PMID:19696351

regulation of defense response to insect (biological process, GO:2000068)
- OsI_04073: involved in, ISS

regulation of ethylene biosynthetic process (biological process, GO:0010364)
- OsI_04073: involved in, ISS

regulation of floral organ abscission (biological process, GO:0060860)
- AP2-5: involved in, IMP PMID:22408071

regulation of flower development (biological process, GO:0009909)
- FCA: involved in, IMP PMID:17597396
- AP2-5: involved in, IMP PMID:22408071
- APO1: involved in, IMP PMID:21119645; involved in, IMP PMID:20151298

regulation of gene expression (biological process, GO:0010468)
- GCD1: involved in, ISS

regulation of hydrogen peroxide biosynthetic process (biological process, GO:0010728)
- OsI_04073: involved in, ISS

regulation of hydrogen peroxide metabolic process (biological process, GO:0010310)
- OsI_16820: involved in, ISS

regulation of jasmonic acid biosynthetic process (biological process, GO:0080141)
- OsI_04073: involved in, ISS

regulation of monoatomic anion transport (biological process, GO:0044070)
- OEP21: involved in, ISS

regulation of photosynthesis (biological process, GO:0010109)
- GLO4: involved in, ISS
- GLO2: involved in, ISS
- GLO5: involved in, ISS
- GLO3: involved in, ISS
- GLO1: involved in, ISS

regulation of programmed cell death (biological process, GO:0043067)
- GCD1: involved in, ISS

regulation of response to oxidative stress (biological process, GO:1902882)
- OsI_16820: involved in, ISS

regulation of response to salt stress (biological process, GO:1901000)
- OsI_16820: involved in, ISS

regulation of salicylic acid metabolic process (biological process, GO:0010337)
- OsI_04073: involved in, ISS

regulation of seed development (biological process, GO:0080050)
- AP2-5: involved in, IMP PMID:22408071
- NAC23: involved in, IMP PMID:27872632

regulation of seed growth (biological process, GO:0080113)
- GW2: involved in, IMP PMID:17417637
- FCA: involved in, IMP PMID:17597396
- BG1: involved in, ISS

regulation of starch biosynthetic process (biological process, GO:0010581)
- GCD1: involved in, ISS

regulation of timing of transition from vegetative to reproductive phase (biological process, GO:0048510)
- Hd3a: involved in, IMP PMID:12407188

response to abscisic acid (biological process, GO:0009737)
- NSHB1: involved in, IEP PMID:29044557
- NSHB4: involved in, IEP PMID:29044557
- NSHB3: involved in, IEP PMID:29044557
- WRKY71: involved in, IEP PMID:25110688
- NSHB2: involved in, IEP PMID:29044557
- WRKY24: involved in, IEP PMID:25110688

response to aluminum ion (biological process, GO:0010044)
- CDT3: involved in, ISS

response to auxin (biological process, GO:0009733)
- BLE3 (CASP-like protein BLE3): involved in, ISS

response to bacterium (biological process, GO:0009617)
- WRKY71: involved in, IEP PMID:16919842
- WRKY76: involved in, IEP PMID:16528562
- WRKY62: involved in, IEP PMID:16528562

response to brassinosteroid (biological process, GO:0009741)
- BLE3: involved in, ISS

response to cadmium ion (biological process, GO:0046686)
- CDT3: involved in, IEP PMID:19017626

response to chitin (biological process, GO:0010200)
- WRKY71: involved in, ISS
- WRKY28: involved in, ISS
- WRKY76: involved in, ISS
- WRKY62: involved in, ISS

response to cold (biological process, GO:0009409)
- OsMGD: involved in, IEP PMID:15088147
- NSHB1: involved in, IEP PMID:29044557
- OsI_04073: involved in, ISS
- NSHB4: involved in, IEP PMID:29044557
- OsI_16820: involved in, IEP PMID:19825577
- NSHB3: involved in, IEP PMID:29044557
- NSHB2: involved in, IEP PMID:29044557

response to cytokinin (biological process, GO:0009735)
- OsMGD: involved in, IEP PMID:15088147
- RR1 (Two-component response regulator ORR1): involved in, IC PMID:16472405
- RR8 (Two-component response regulator ORR8): involved in, IC PMID:16472405
- RR2 (Two-component response regulator ORR2): involved in, IC PMID:16472405
- RR3 (Two-component response regulator ORR3): involved in, IC PMID:16472405
- RR7 (Two-component response regulator ORR7): involved in, IC PMID:16472405
- RR4 (Two-component response regulator ORR4): involved in, IC PMID:16472405
- RR9 (Two-component response regulator ORR9): involved in, IC PMID:16472405

response to deep water (biological process, GO:0030912)
- OsMGD: involved in, IEP PMID:15088147
- GRF1: involved in, IEP PMID:10712532

response to ethylene (biological process, GO:0009723)
- OsI_04073: involved in, IEP PMID:21854687
- WRKY71: involved in, IEP PMID:16919842

response to fungus (biological process, GO:0009620)
- BIERF3 (AP2/ERF domain-containing protein): involved in, IC PMID:16436304
- BIERF1 (AP2/ERF domain-containing protein): involved in, IEP PMID:16436304
- WRKY28: involved in, ISS
- WRKY76: involved in, IEP PMID:16528562
- WRKY62: involved in, IEP PMID:16528562

response to gibberellin (biological process, GO:0009739)
- OsMGD: involved in, IEP PMID:15088147
- GRF1: involved in, IEP PMID:10712532
- WRKY71: involved in, IDA PMID:15047897

response to hydrogen peroxide (biological process, GO:0042542)
- OsI_09857: involved in, ISS

response to iron ion starvation (biological process, GO:1990641)
- IRO2: involved in, ISS

response to jasmonic acid (biological process, GO:0009753)
- WRKY71: involved in, IEP PMID:16919842
- WRKY24: involved in, IEP PMID:16919842

response to light stimulus (biological process, GO:0009416)
- OsMGD: involved in, IEP PMID:15088147

response to osmotic stress (biological process, GO:0006970)
- NSHB1: involved in, IEP PMID:29044557
- NSHB2: involved in, IEP PMID:29044557

response to ozone (biological process, GO:0010193)
- APO1: involved in, IEP PMID:25923431; involved in, IDA PMID:25923431

response to salicylic acid (biological process, GO:0009751)
- WRKY71: involved in, IEP PMID:16919842
- WRKY62: involved in, IEP PMID:16528562

response to salt (biological process, GO:1902074)
- NSHB1: involved in, IEP PMID:29044557
- NSHB4: involved in, IEP PMID:29044557
- OsI_16820: involved in, IEP PMID:19825577
- NSHB3: involved in, IEP PMID:29044557
- NSHB2: involved in, IEP PMID:29044557

response to salt stress (biological process, GO:0009651)
- OsMGD: involved in, IEP PMID:15088147
- OsI_04073: involved in, ISS
- OsI_07012: involved in, ISS
- OsI_28170: involved in, ISS

response to virus (biological process, GO:0009615)
- eif(iso)4g (Eukaryotic initiation factor iso-4F subunit p82): involved in, IMP PMID:16774645

response to water deprivation (biological process, GO:0009414)
- OsMGD: involved in, IEP PMID:15088147
- NSHB1: involved in, IEP PMID:29044557
- OsI_04073: involved in, ISS
- NSHB4: involved in, IEP PMID:29044557
- OsI_16820: involved in, IEP PMID:19825577
- NSHB3: involved in, IEP PMID:29044557
- NSHB2: involved in, IEP PMID:29044557

response to wounding (biological process, GO:0009611)
- WRKY71: involved in, IEP PMID:16919842

seed abscission (biological process, GO:0097548)
- AP2-5: involved in, IMP PMID:22408071

short-day photoperiodism (biological process, GO:0048572)
- Hd1: involved in, IEP PMID:11148291
- Hd3a: involved in, IMP PMID:12407188; involved in, IMP PMID:12582636

sodium ion homeostasis (biological process, GO:0055078)
- OsI_11044: involved in, ISS

symbiont entry into host cell (biological process, GO:0046718)
- GLO4: involved in, ISS
- GLO2: involved in, ISS
- GLO5: involved in, ISS
- GLO3: involved in, ISS
- GLO1: involved in, ISS

tRNA wobble uridine modification (biological process, GO:0002098)
- OsI_35919: involved in, ISS

translational initiation (biological process, GO:0006413)
- eIF4E: involved in, ISS

transport of virus in host, cell to cell (biological process, GO:0046740)
- eif(iso)4g: involved in, IMP PMID:16774645

unidimensional cell growth (biological process, GO:0009826)
- BLE3: involved in, ISS

urea catabolic process (biological process, GO:0043419)
- E0ZS48: involved in, IDA PMID:20631318

vacuolar protein processing (biological process, GO:0006624)
- OsI_16797: involved in, ISS

vacuole organization (biological process, GO:0007033)
- GCD1: involved in, ISS
